Organism: Danio rerio
Source: ZFIN single-gene phenotypes, by affected structure or process
Aspect: zebrafish anatomy

Genes whose perturbation gives this phenotype (7):
- stk3 (serine/threonine kinase 3 (STE20 homolog, yeast)): (morphology) stk3<mw96/mw96> ZDB-PUB-200524-5
- sav1 (salvador family WW domain containing protein 1): (morphology) sav1<mw95/mw95> ZDB-PUB-200524-5
- ephb3b (eph receptor B3b): (increased width) ephb3b<nim27/nim27> ZDB-PUB-191121-3
- gpc1a (glypican 1a): (decreased amount) TL + MO1-gpc1a ZDB-PUB-130131-16
- wnt2bb (wingless-type MMTV integration site family, member 2Bb): (morphology) wnt2bb<s403/s403>; gz15Tg; jh1Tg ZDB-PUB-120209-10; (decreased size) wnt2bb<s404/s404>; gz2Tg; gz4Tg; s854Tg ZDB-PUB-110721-9; (decreased size) wnt2bb<s403/s403>; gz2Tg; gz4Tg; s854Tg ZDB-PUB-110721-9
- efnb1 (ephrin B1): (increased width) efnb1<nim26/nim26> ZDB-PUB-191121-3; (absent) efnb1<nim26/nim26> ZDB-PUB-191121-3
- hhex (hematopoietically expressed homeobox): (absent) hhex<zju16/zju16> ZDB-PUB-181115-13; (malformed) hhex<s721/s721> ZDB-PUB-191108-32

Phenotype: extrahepatic duct
Bile duct that collects from the intrahepatic ducts and feeds into the common bile duct.
Identifier: ZFA:0005170
Parent terms: is a digestive system duct; part of hepatic duct
